Organism: Homo sapiens
Source: Enrichr library Rare Diseases GeneRIF Gene Lists
Set type: genes associated with a disease
Resource: https://www.ncbi.nlm.nih.gov/gene/about-generif

Genes (401):
HDAC7, USH2A, CDK4, MIR30A, SLC4A3, RIPK1, LMOD1, NDST1, NRDC, KMT2A, TNF, KMT2C, TNNT2, BLM, LEP, KLLN, SERPINA12, LIPA, CD44, NOD2, MIR122, XPA, WFS1, DYRK1A, GATA2,
MECP2, BDNF, HFE, ECE2, NPHS1, SERPINE1, PCNT, CRMP1, PHOX2B, ANGPTL8, SIGLEC1, SF3B1, GUCY2C, PRKAA1, STUB1, PLAUR, MIR155, LMNB1, CCDC141, KLB, UGT1A1, CDKN1B, TEK, IFITM1, HSD11B2,
SLC13A5, HTR2A, MIR222, EGFR, SGPL1, PTPN11, GLDN, TP53, ANK2, FN1, KCNQ1, KRAS, DLX5, TNFRSF1B, TNFSF11, MLH1, TAL1, ADAMTS3, FABP4, POT1, HNF1B, PCSK9, TP63, MID1, ADAM10,
NPTN-IT1, COX18, MAML2, VCAN, MTOR, ITSN1, CRP, INS, VDR, GARS1, TIMP2, IL2RG, LMNA, CAV1, TSC2, TMEM67, PLA2G7, BRCA2, PLCB4, FANCD2, MTHFR, STAP1, ASXL1, DONSON, PMM2,
DGKD, NPPB, XBP1, PIGL, AIFM1, PRKAR1A, CFH, FOXO3, GPIHBP1, ANGPT1, CD74, NSD1, MYO7A, PUF60, NF1, APOE, CYP2C19, RARRES2, ECHS1, SNAP29, DICER1, SLC6A4, WASL, TNFRSF11B, WDR11,
KCNJ1, SEMA3E, NR4A1, ANGPTL4, ERAL1, ACAN, SIRT6, NOS3, IQSEC2, COL2A1, SCN5A, FBN1, S100A9, ELN, ICAM1, NEK3, HMGB1, F2RL1, ERAP1, CFLAR, GDF15, DES, IDH2, DEAF1, VCP,
MEN1, MSH2, NSD2, SNORD116-1, CLRN1, CHST8, CTDSPL2, IFT140, GLI1, RING1, ALG14, EHMT1, CCR5, MMP9, CEP55, HELLS, LDLR, CD80, ANGPT2, L1CAM, PMS2, LAT, ADRB3, IFITM3, EOGT,
NDUFAF4, IL2RB, USH1C, DPAGT1, NDRG2, MIR1275, AIRE, ACTA2, TEX15, MAP3K1, IFNG, LIMS1, LHX1, MYPN, NAA10, DDX5, GABBR1, MITF, F3, E2F1, KIAA0753, IL10, VEGFA, FGFR2, RAC1,
ANKH, TFPI, GLP2R, CHD7, RHEB, STING1, S100A12, TGFBR3, CDCA7, MIF, S100A8, IFNGR2, VAC14, SH2B1, TREX1, OSGEP, EVL, LCN2, RAI1, TNFRSF11A, MYO7B, ERCC6, CHRNA5, HMG20B, GJB2,
UBE3A, TNNI3, SAMD9, WIF1, NOS1AP, MN1, DRD4, TGFB3, WRN, ERN1, HARS1, TNFRSF1A, TFRC, ARL13B, STAT3, GLP1R, NFE2L2, ISG15, HIF1A, EFNB1, PTPN5, UBR1, ATP13A2, LDLRAP1, GABRG2,
FABP2, PROCR, ETV6, KCNQ1OT1, BMPR2, PRNP, ADAMTS1, CDH2, NLRP12, ERBB4, MIR200C, NPPA, WNT4, MIR338, PIK3R1, NOTCH2, AHSG, CDK13, THRB, GRIN2A, HSPB7, NDN, PDE4B, FCRL4, CCN2,
KMT2B, HRH1, SAMHD1, CACNA1C, PROKR2, DLK1, CYP3A4, LTBP1, PTEN, AGER, FH, LPA, VIM, CD55, ZNF462, ADAR, BRCA1, CHD8, AKT2, MIR145, TGFB1, CTCF, ABHD5, RAD51, CFTR,
ARPC1B, MIR19B1, HPRT1, IL17A, MIR34A, GNS, DCT, SETD2, IGF1, CCL2, GNAQ, GNB2, PTTG1, STIM1, STAT5B, FGFR1, FMR1, SLC8A1, RNASEL, SOCS1, SNCA, TERT, IL37, KISS1, ATP7A,
NFU1, FTO, SCN1A, NAA15, FLNC, ST2, VCAM1, NQO1, CLPB, HSD11B1, ADCYAP1, AHI1, CHD6, BRAF, PTGER3, AMH, BMP2, GRIN1, IGF1R, FANCM, CACNA1G, TRIP13, IL2RA, CEP290, HMGA2,
HLA-DRB1, PCNA, MIR214, ALG13, CDK19, FOXP1, RABEP1, KCNH2, KMT2D, GALNT12, LPL, FANCB, SRA1, WAS, PRKACA, IFT38, MSH6, PLAT, CDK7, CDC73, RET, BBC3, APOB, IL33, LAMP2,
MRM2, POMT2, ARL3, ADRB2, TRIB3, CFHR5, WASF1, WASF3, FNDC5, PAX3, CFHR1, H4C3, ABCA1, MKI67, XIAP, VIP, HLA-B, ACTB, KCNJ2, SGK1, RUNX1, CREB1, WASHC1, U2AF1, COMT,
HNMT

Set: N syndrome
